# positive regulation of erythrocyte enucleation

Organism: Macaca mulatta
Source: Gene Ontology annotations
Aspect: biological process
Evidence codes: IEA electronic annotation

Any process that increases the frequency, rate or extent of erythrocyte enucleation.

Genes annotated directly (1):
- TRIM58 (tripartite motif containing 58): involved in, IEA

Identifier: GO:0061931
Parent terms: is a positive regulation of cellular component organization; is a regulation of erythrocyte enucleation
Regulates: positively regulates erythrocyte enucleation
